Disease: Brugada syndrome 2
Species: Saccharomyces cerevisiae S288C
Database: Alliance of Genome Resources disease annotations
Description: A Brugada syndrome that has material basis in heterozygous mutation in the GPD1L gene on chromosome 3p22.
Identifier: DOID:0110219
Synonyms: BRGDA2; GPD1L-RELATED CONDITION
Parent terms: is a Brugada syndrome
Evidence codes: IEA electronic annotation

Associated genes (2):
- GPD1 (glycerol-3-phosphate dehydrogenase (NAD(+)) GPD1): implicated via orthology, IEA based on GPD1L (Hsa)
- GPD2 (glycerol-3-phosphate dehydrogenase (NAD(+)) GPD2): implicated via orthology, IEA based on GPD1L (Hsa)
